microRNA set: CCUGAAC
Species: Rattus norvegicus
Database: miEAA, miRBase Seed family mature

microRNAs (1):
- rno-miR-345-3p
